# Warburg micro syndrome 3

Organism: Xenopus laevis
Source: Alliance of Genome Resources disease annotations
Evidence codes: IEA electronic annotation

A Warburg micro syndrome that has material basis in autosomal recessive inheritance of homozygous or compound heterozygous mutation in the RAB18 gene on chromosome 10p12.

Associated genes (2):
- rab18.L (RAB18, member RAS oncogene family L homeolog): implicated via orthology, IEA based on RAB18 (Hsa)
- rab18.S (RAB18, member RAS oncogene family S homeolog): implicated via orthology, IEA based on RAB18 (Hsa)

Identifier: DOID:0110718
Synonyms: MICRO SYNDROME 3; WARBM3
Parent terms: is a Warburg micro syndrome
